Organism: Saccharomyces cerevisiae S288C
Source: Alliance of Genome Resources disease annotations
Evidence codes: IEA electronic annotation

Associated genes (1):
- HAT2 (Hat2p): implicated via orthology, IEA based on RBBP7 (Hsa)

Disease: X-linked spermatogenic failure 9
A spermatogenic failure that is characterized by male infertility due to nonobstructive azoospermia resulting from maturation arrest that has material basis in hemizygous mutation in the RBBP7 gene on chromosome Xp22.
Identifier: DOID:0061177
Synonyms: SPGFX9
Parent terms: is a X-linked recessive disease; is a spermatogenic failure
